DNA-binding transcription repressor activity
Drosophila melanogaster, Gene Ontology annotations

A DNA-binding transcription factor activity that represses or decreases the transcription of specific gene sets.

Identifier: GO:0001217
Parent terms: is a DNA-binding transcription factor activity
Child terms with annotated genes: DNA-binding transcription repressor activity, RNA polymerase II-specific (60)
Aspect: molecular function
Evidence codes: IDA direct assay; IMP mutant phenotype

Genes annotated directly (3):
- br (broad): enables, IDA (has input mir-34) PMID:27893816
- Charon (charon): enables, IMP PMID:27631699
- ush (u-shaped): enables, IDA PMID:9367990

Further genes annotated to more specific terms (60):
CG10321, E(spl)mbeta-HLH, hry, en, CG1529, su(sable), CG7691, CG12071, Zif, CG32767, repo, nerfin-2, dsf, mid, tsh, Blimp-1, E(spl)m8-HLH, E(spl)m7-HLH, CG11398, Mad, chn, CG43347, brk, Su(H), esg,
cic, E2f1, dpn, CG12236, CG43689, vri, CG4709, pros, CG2120, CG31224, CG11902, CG18262, CG9932, E2f2, ttk, CG1663, dsx, aop, kni, nerfin-1, CG11247, CG42741, Gsc, E(spl)m5-HLH, svp,
CG1024, Med, l(2)gd1, klu, CG1233, CG7987, CG12299, CG12605, CG14655, CG4360
